Set: CHD7-19251738-MESCS-MOUSE
Species: Mus musculus (genes given as human orthologs)
Database: Harmonizome dataset ChEA Transcription Factor Targets 2022
Study: PMID:19251738
Set type: transcription factor
Association: target gene-transcription factor associations from low-throughput or high-throughput transcription factor functional studies
Measurement: association by data aggregation

Genes (128):
APOA1 ARHGAP26 ATP11A AXIN1 BCL11B BMP4 BRWD1 BUD13 CACNG6 CAPZA2 CAV1 CAV2 CCDC93 CDH2 CFTR CGN CHPF CRAT CRYZL1 CTAG1B CTTNBP2 DDHD1 DDX43 DEPDC5 DKC1
DONSON EEF1A1 EIF4ENIF1 EVX1 EXT1 F8A2 FAM3A FBXO7 FGF1 FLNA FOXP4 FZD1 GDI1 GTPBP10 HBE1 HBQ1 HMGB1 HOXA1 HOXA10 HOXA11 HOXA13 HOXA3 HOXA4 HOXA5 HOXA6
HOXA7 HOXA9 IER5L IFNAR1 IFNAR2 IFNGR2 IKBKG IL10RB INHA IRF1 ITSN1 KATNAL1 KHDC1 KIR2DL1 LENG9 MAP3K1 MCF2L MDFIC MED30 MET MIER3 MOXD1 MPP1 MRPL23 MRPS6
NDUFA3 NFS1 NLRP12 NPC1 NR2E1 NRXN1 OR51G2 OR51T1 PIP5K1A PRKCG PSMG1 RAB11FIP3 RAD50 RBM39 RPL10 RPS9 SACK1C SEC63 SELENBP1 SERF2 SFI1 SH2D1A SHROOM1 SLC22A11 SLC22A5
SLC4A3 SLC5A1 SNX27 SON SPAG4 SPP2 ST7 STAG2 STEAP1 STEAP2 SYN3 SYT8 TCP10L TES TH THOC2 TIMP3 TMEM50B TP53BP1 TRAM1L1 TRIM34 TRIM5 TRIM6 TRPM8 TUFT1
UGT1A10 VPS72 XIAP
